# establishment of anatomical structure orientation

Organism: Danio rerio
Source: ZFIN single-gene phenotypes, by affected structure or process
Aspect: biological process

The process that determines the orientation of an anatomical structure with reference to an axis.

Genes whose perturbation gives this phenotype (1):
- prkcsh (PRKCSH beta subunit of glucosidase II): (disrupted) WT + MO1-prkcsh ZDB-PUB-091023-19

Identifier: GO:0048560
Parent terms: is a axis specification; part of anatomical structure morphogenesis
